# chromosome organization involved in meiotic cell cycle

Organism: Macaca mulatta
Source: Gene Ontology annotations
Aspect: biological process
Evidence codes: IBA biological aspect of ancestor; IEA electronic annotation

A process of chromosome organization that is involved in a meiotic cell cycle.

Genes annotated directly (3):
- RAD51 (RAD51 recombinase): involved in, IBA
- RAD50 (RAD50 double strand break repair protein): involved in, IBA
- MEIOC (meiosis specific with coiled-coil domain): involved in, IEA

Further genes annotated to more specific terms (35):
- BAG6 (BAG cochaperone 6)
- C1H1orf146 (chromosome 1 C1orf146 homolog)
- C7H14orf39 (chromosome 7 C14orf39 homolog)
- FARSA (phenylalanyl-tRNA synthetase subunit alpha)
- FBXO47 (F-box protein 47)
- HORMAD1 (HORMA domain containing 1)
- HORMAD2 (HORMA domain containing 2)
- IHO1 (interactor of HORMAD1 1)
- KASH5 (KASH domain containing 5)
- LOC703593
- LOC716070
- MAJIN (membrane anchored junction protein)
- MEI4 (meiotic double-stranded break formation protein 4)
- MEIOB (meiosis specific with OB-fold)
- MSH5 (mutS homolog 5)
- NCAPD2 (non-SMC condensin I complex subunit D2)
- NCAPD3 (non-SMC condensin II complex subunit D3)
- NCAPH2 (non-SMC condensin II complex subunit H2)
- PSMC3IP (PSMC3 interacting protein)
- RNF212 (ring finger protein 212)
- RNF212B (ring finger protein 212B)
- SHOC1 (shortage in chiasmata 1)
- SIRT7 (sirtuin 7)
- SPATA22 (spermatogenesis associated 22)
- SUN1 (Sad1 and UNC84 domain containing 1)
- SYCE1 (synaptonemal complex central element protein 1)
- SYCE1L (synaptonemal complex central element protein 1 like)
- SYCE3 (synaptonemal complex central element protein 3)
- SYCP1 (synaptonemal complex protein 1)
- TERB1 (telomere repeat binding bouquet formation protein 1)
- TERB2 (telomere repeat binding bouquet formation protein 2)
- TEX11 (testis expressed 11)
- TEX12 (testis expressed 12)
- TEX15 (testis expressed 15, meiosis and synapsis associated)
- TRIP13 (thyroid hormone receptor interactor 13)

Identifier: GO:0070192
Synonyms: chromosome organisation involved in meiosis; meiotic chromosome organization
Parent terms: is a chromosome organization; is a meiotic cell cycle process
Child terms with annotated genes: homologous chromosome pairing at meiosis (32); synaptonemal complex assembly (17); meiotic chromosome condensation (3); meiotic telomere clustering (5)
